alcoholic gastritis
Homo sapiens, Rat Genome Database disease ontology annotations

Identifier: DOID:8680
Synonyms: alcoholic gastritis, with hemorrhage; alcoholic gastritis, without mention of hemorrhage
Parent terms: is a gastritis
Evidence codes: ISO sequence orthology

Genes annotated directly (5):
- NOS2 (nitric oxide synthase 2): treatment, ISO PMID:24972622
- IL6 (interleukin 6): treatment, ISO PMID:24972622
- GPX2 (glutathione peroxidase 2): treatment, ISO PMID:24972622
- TNF (tumor necrosis factor): treatment, ISO PMID:24972622
- GSR (glutathione-disulfide reductase): treatment, ISO PMID:24972622
